Organism: Homo sapiens
Source: Harmonizome dataset GeneRIF Biological Term Annotations
Set type: biological term
Association: gene-biological term associations from literature-supported statements describing functions of genes
Measurement: association by literature curation

Genes (28):
- APP (amyloid beta precursor protein)
- BGLAP (bone gamma-carboxyglutamate protein)
- CEL (carboxyl ester lipase)
- CHUK (component of inhibitor of nuclear factor kappa B kinase complex)
- CLU (clusterin)
- COL3A1 (collagen type III alpha 1 chain)
- CTSB (cathepsin B)
- EP300 (EP300 lysine acetyltransferase)
- F8 (coagulation factor VIII)
- GOLM1 (golgi membrane protein 1)
- GZMM (granzyme M)
- HSP90AA2P (heat shock protein 90 alpha family class A member 2, pseudogene)
- HTRA2 (HtrA serine peptidase 2)
- KCNH2 (potassium voltage-gated channel subfamily H member 2)
- LDLR (low density lipoprotein receptor)
- MAPK14 (mitogen-activated protein kinase 14)
- MMP3 (matrix metallopeptidase 3)
- NUCLEOLIN (nucleolin multifunctional protein)
- ORAI1 (ORAI calcium release-activated calcium modulator 1)
- ORAI3 (ORAI calcium release-activated calcium modulator 3)
- PCSK9 (proprotein convertase subtilisin/kexin type 9)
- PSEN1 (presenilin 1)
- S100A8 (S100 calcium binding protein A8)
- S100A9 (S100 calcium binding protein A9)
- SLC1A2 (solute carrier family 1 member 2)
- SNCA (synuclein alpha)
- TNF (tumor necrosis factor)
- VWF (von Willebrand factor)

Set: extracellularly
